# DEK (DEK proto-oncogene)

Organism: Homo sapiens
Source: ChIP-Atlas target genes
Method: ChIP-seq peaks within 1 kb of the transcription start site, averaged over public experiments; at most 1,000 genes are listed

Genes ranked by mean peak score (1000):
NPAS4, TOP1, MTRNR2L2, ALG10B, MEF2C, MTRNR2L8, NUF2, SLC33A1, XKR7, SCAF11, RGPD2, RGPD1, FRA10AC1, RNF149, GALK2, COPS2, SH3TC1, INO80B, SSBP1, HIF1AN, CYB5R4, ARID2, SH3BP2, H4C12, SELENOH,
CDK5RAP1, SF3A3, MRPL53, FAM227B, DTWD1, MRPL16, NDUFS3, KBTBD4, USPL1, HMGB1, B4GAT1, SCRT1, ALG10, POLG, NDUFAF1, MRPS18C, HELQ, ARHGAP25, WDR36, MBTPS2, COMMD2, NR1H3, CCNC, ACP2, SNAPC5,
AQR, PPIP5K2, GIN1, MRPS23, LAPTM5, CYB561, STX16, KLHL20, HTR5A, MED23, MTRNR2L10, ABCB4, COX16, ADGRE2, TRIP4, LSG1, DHX8, DCP1A, TUT1, OPA1, EIF2D, AP3S2, TEFM, NIBAN3, IPO4,
SLC24A1, INTS14, BANK1, SF3B6, FAM228B, INTS5, CHST2, NME1-NME2, NME1, ZCCHC4, PCBP2, NUP107, SNRPE, RSL24D1, MRPL17, ULK4, GTF2H2C_2, GTF2H2C, ODAD1, BIRC3, RFX7, SPEF2, GBA1, UTP3, RBBP5,
NR1H2, SMIM12, ARID5A, WDR70, POLR2J3, SEC22B, EIF3F, TIMM10, DHX16, CCAR2, DSTYK, ZBTB45, GRPEL2, NSA2, GFM2, H4C8, ARL8B, BRF2, TATDN3, NSL1, RPS6KA1, WDR24, MNAT1, TACO1, CCDC107,
TES, VPS25, MTMR9, BBS1, PRRG2, PPCDC, NOSIP, C6orf89, ARSG, HSPA1B, UCHL5, RO60, CRBN, CSTPP1, LSM5, PRMT5, VPS72, DPP8, DMAP1, VTA1, RAPGEF6, NMBR, TVP23B, SACM1L, KRABD2,
SH3TC2, PPEF1, ILF2, TMCC2, ANO6, ABCD2, USP9X, GXYLT1, GSN, PPP4R3B, STAT3, H4C3, PPP1R11, OTUD3, TMEM101, MAN2C1, NCEH1, TNFSF4, PIGL, SERP1, EIF2A, RPS7, KLRC2, ZMPSTE24, TGM6,
TTC33, ATP5MC2, HHEX, ZNF205, ZER1, WNT2B, PUS7L, IRAK4, HIBCH, PRKAA1, TCHP, SEC14L1, DNAJC9, TOR1AIP1, NUP42, EIF2B5, USP3, MRPS14, DDX18, PPME1, PAFAH2, DRG2, C2CD3, PPP6R1, CXCL8,
CGRRF1, ANKRD46, BNIP1, SLC25A32, DCAF13, KNL1, CHMP7, SLC39A3, EIF1AD, BANF1, NAT8, ANKRD13D, AMBRA1, TIPARP, THAP10, LRRC49, ZNF843, APBB1IP, ADPRHL1, DPP9, COX7A2, RBSN, MRPL44, TRMT61B, EXD2,
TRIM46, KRTCAP2, NDUFC2-KCTD14, NDUFC2, CD53, INTS12, H3C2, GSTCD, FKBP1A, DCLRE1B, AP4B1, MITD1, TADA1, R3HCC1, TMEM242, SHF, IQGAP2, GAGE2C, GAGE2B, GAGE2A, STYK1, COXFA4, LUC7L2, FMC1-LUC7L2, FMC1,
RAB11A, OMA1, NXF1, DAB1, USP15, TBL1X, MTF2, ARHGEF18, SRGAP2B, RPL5, RUMY4, RUMY3, TBC1D19, RIGI, TPRKB, TMEM170A, ING4, IL16, ASNSD1, ASDURF, PEX3, GTF2A2, GOSR1, BEGAIN, ADAT2,
YARS1, S100PBP, C10orf88, SCAND1, PPP6R3, MRPL3, ERLIN2, MTIF2, RPL37, H4C9, EXOSC6, CCT8, CCNL1, C3orf86P, RPL38, MAPK1IP1L, HSD17B14, SLC37A4, RAD52, MTOR, FEM1A, ZCRB1, SURF6, PPHLN1, NKAP,
RBM28, PARL, NCBP3, PLCXD2, TRMT6, NOP16, MCM8, HIGD2A, APOLD1, AHCY, ZNF451, MEFV, EIF2S1, ATP6V1D, SLC45A4, OARD1, NFYA, POLG2, PDCD6, MC1R, GNG2, AJM1, PPFIBP2, NDUFS7, TTC4,
RAB18, KLHL27, OGFOD2, PSMB6, MPND, LAMTOR5, TMEM222, RPL22, PLXNA2, FAM133B, JAK2, GTF2H2, RFFL, NDUFA12, KHSRP, CSDE1, MTRNR2L9, PCM1, COIL, AARS2, TRUB2, TRAF6, SMIM14, RAG1, NCAPG,
F2RL3, COQ4, TRPM2, SKIC2, NELFE, MTPN, LUZP6, EEF1AKMT4-ECE2, EEF1AKMT4, AP3B1, ALG3, ALAD, ZNF35, ID3, EIF1B, TAMM41, ANKRD36, TBC1D4, REXO2, NCBP2AS2, NCBP2, HNRNPA2B1, CBX3, UTP25, MYL12A,
VMAC, PHACTR4, NDUFA11, VPS8, SCAMP3, POLR3E, MRPS31, WDR19, POLR1F, PHB2, P2RX1, KLLN, TFB1M, INTS10, LSP1, CPXM1, VAV1, FBXO34, NFX1, EID1, UBE2I, TIA1, RMND1, DCPH1, ATR,
TOR2A, SNRPC, RINT1, SH3GL1, ITGB3BP, HPS3, EFCAB7, DNAJC19, PLEKHG4, FLOT1, TAF13, PPARD, POMZP3, MRPL34, COMMD9, SMG5, MTA3, ITGA4, H6PD, GTF2H4, DNAJC25-GNG10, DNAJC25, DBF4B, STK17A, CDC37L1,
CCDC59, ZBED11, SMG8, PDSS2, DUSP11, WWOX, SIAH1, NUP153, COMMD8, PRDM1, PPP6C, ELAVL4, SHOC2, H4C15, H4C14, H4C11, CD274, BBIP1, ASXL2, YIPF2, TOM1L2, TIMM29, S100A8, DRC3, TOR1A,
NSG2, KCNAB2, INO80C, DNAJC24, DCDC1, C20orf203, VIRMA, STEAP4, CDIPT, U2SURP, SLC30A5, UBN2, SSBP2, PIBF1, MAML2, LNPEP, DIS3, USP30, SNAP25, SLC60A2, TACC1, SP4, RTTN, RAD54L2, CD38,
STUM, MTRNR2L6, BPI, BMS1, ARHGAP4, TPR, ODR4, DPH7, TIGD4, POLR1H, MRPL21, IGHMBP2, ARFIP1, SLC25A24, MSL2, FAM110A, E2F6, NUFIP2, METTL18, MAPK14, GAGE8, GAGE2E, GAGE2D, GAGE13, ERI1,
CLNS1A, CBFA2T3, FIRRM, TRMT44, CXXC5, AOPEP, ACOX3, POT1, MEMO1, KLHL6, FAM111A, BBS10, TRIM37, ST7L, MORC3, CAPZA1, PLEK, GZF1, ETFBKMT, POLR3B, KDSR, DHX33, CCDC149, C11orf24, THAP5,
SRRT, RPL10A, KDM1A, ELP3, DNAJB9, DCAF10, UHRF2, SNUPN, LARS2, CCDC124, SLC26A11, SIPA1, SGSH, TFB2M, PSMD3, GTPBP10, CNST, ASB6, VIM, TGIF1, RAC1, NBPF1, KPNA4, BRIX1, ZCWPW2,
UBE4A, STXBP5L, SIGLEC1, AZI2, ZSCAN30, TMEM87A, THUMPD3, SNRPD1, RPS6KB2, PLSCR1, PIGK, HEMK2, MMP7, GANC, ZNF778, UFL1, TMEM229B, MICA, SLC35A4, PTPN23, PPP1CB, MAP2K7, HSPA1A, APBB3, UCHL3,
PARK7, OLFM1, GPR141, FAM156A, COMMD6, TMX1, PLEKHG1, CYCS, BASP1, PPP1R8, GNAI3, RBM7, LST1, C11orf71, ARPC2, ZC3HC1, MRPL39, GPR137, ASCL5, APPL2, ZCCHC24, TLN1, RPL27, OGT, CREB3,
CAP1, SPG11, RPS16, RBM17, ESCO1, TLR6, OCSTAMP, NLE1, NINJ2, ITGAM, DIP2B, ZNF780B, UBL7, SLC35E2B, PIK3C3, EDC4, DNAJC1, CUEDC2, BAK1, AAR2, ZNF397, SMG6, RNF121, PSMA3, MAP1LC3B2,
LOC100133315, KAZALD1, EIPR1, USP17L5, USP17L30, USP17L29, USP17L28, USP17L27, USP17L26, USP17L25, USP17L24, POLR2H, PIKFYVE, PGM2L1, LONP2, JRK, CAMP, ABCC11, SNAPC3, RNLS, MDC1, LTB4R, TSLIG3B, EXOSC4, ACAP2,
ZNF212, VPS4B, TOP3B, RNF168, RGL2, RASSF2, MDM4, SNRPB, SLCO4C1, SELENOK, RFESD, HPF1, CPED1, CDK11A, ZNF579, THRAP3, PRL, MRPS30, CCNH, PEX39, ZNF292, TRAM1, SYK, SIRT1, RXRA,
OCIAD1, MED27, COPS7A, ZNF184, UBR1, SLC44A1, RUBCNL, MS4A7, IL20, GTF2A1, CYP4V2, CHRNE, ATF6, TSFM, SIGLEC6, PRKAB1, POLN, KLHDC10, HES1, HAUS3, EIF3C, ADAM22, YIPF5, TLR1, SRCAP,
SFR1, PIGC, LOC730183, LAMP1, KCTD16, IQSEC3, GAPT, FBXO38, SKAP2, RSRC1, PBLD, MRPL48, ICAM1, HNRNPH3, EDAR, ZCCHC3, VWA5B2, VPS13B, TMEM182, TBCE, SAYSD1, RALBP1, PSMF1, PPP1R16B, SLC67A2,
KCNA2, GBE1, DPH5, WDR43, UTP23, GPR68, GNB4, EIF4A2, DYNC2H1, UBE2Q1, TOMM5, TDP2, SMC4, SIRPB1, PLEKHG2, MIDEAS, IFT80, EVL, AIF1, ACOT13, RUFY4, RASAL3, PAXBP1, NUDCD3, MBNL1,
C12orf43, ARHGEF17, ANAPC5, SDHAF3, RTEL1, PITPNM1, ME2, LRRC37A3, IRF9, DDX46, CCR7, C2CD5, C19orf53, ADGRD1, ADAM17, OSBPL8, MYBPH, IPPK, H3C10, CLNK, BSDC1, VPS26C, TAF1B, SPATA12, ATP2A3,
ZNF25, SNAP47, PKN1, NCALD, MS4A6E, JMJD4, HNRNPA0, USP47, PTCD1, PPP1R12A, NSUN6, NDUFAF4, MMS22L, KLHL32, DYNLRB2, CYSLTR1, CPSF4, CEP120, CCPG1, PIERCE2, ZNF318, TTC5, TMX4, TAF11, SLC9A7,
POLA1, NDUFAB1, LMO1, H4C5, GFM1, CLDN12, AHR, ZNF706, SEPTIN9, RPS15, RPL29, RBM12B, NOL12, NEMF, CCL3, YES1, XPC, RLIM, MED18, LSM3, FNTB, EIF3I, DUSP12, CARMIL1, ZNF391,
SF3B2, RAB5A, PTK2, PSIP1, PDE8A, MRPS28, EFHB, CTDSPL2, CPT2, CCDC86, ADGRE5, TBC1D5, STOML2, SNX3, MBD2, EIF5A2, CEBPG, CCDC97, ZNF684, TAF12, STT3B, SRBD1, SLC38A1, RPS20, OXNAD1,
DYRK3, DPH3, TRNAU1AP, TRIM59, SRSF2, REV3L, PRKAG1, MFSD11, LEO1, LAIR1, HSPA6, ALDH7A1, ADRM1, ADAR, USP18, SNX14, SCP2, RPL22L1, RBM25, KIFC1, HIGD2B, CDC7, BBS4, ASB2, ABCC10,
ZSCAN22, TPK1, ROS1, LOC100289561, HLA-A, FBXW7, FANCD2, FAM50B, DYRK4, CSNK1A1, CSMD3, CES3, C1orf74, BCAR3, ATP5MJ, ATP10D, ADPRS, ZNF410, TRA2B, TMEM154, TIMMDC1, OGA, NFKBIL1, GRHL3, DNM2,
DIPK1A, DEF6, BORCS7, ATP6V1G2, YTHDF3, VPS29, TOE1, TNK2, SPATC1, RAD9B, RAD23B, OTULIN, NUDCD1, MUTYH, KLHL9, IKZF1, ERMP1, DUS4L-BCAP29, DUS4L, COG5, CCNI, AMACR, TMPRSS7, SRSF5, RAB5IF,
NAPA, HNRNPA1L2, DNTTIP2, CLEC12A, ANKRD17, ZNF785, TCTN3, SYS1, STARD4, SNX17, SNRNP35, SLC14A2, MON1B, GTF3C3, EIF2B4, DR1, ANXA2R, ANKRD36C, ZNHIT6, TSC22D2, TFAM, RSU1, RPL30, OTUD6B, KIF12,
C18orf21, TBP, SRSF11, SLAIN2, RUVBL1, PSMG1, PSMB1, PHC2, PDE7A, GPAM, SLX9, CPEB2, CLIC3, CACUL1, SKIC8, TMC8, TM6SF1, SLU7, SIKE1, RAP1GAP2, PRICKLE4, NDUFV2, LMBRD1, IKZF4, H2BC13,
H2AC13, FRS3, DHPS, RIMOC1, TAF5, QTRT2, PLD3, PDE4A, NUTM1, NOP10, NFE2L2, LY6G5C, GTF2H5, CHD1L, CFAP20, CCDC191, CBLL1, C19orf47, TMEM273, SNRNP70, LYL1, LPIN3, FOXN2, AFTPH, WDR55
